Organism: Mus musculus
Source: Gene Ontology annotations
Aspect: biological process
Evidence codes: IBA biological aspect of ancestor; ISO sequence orthology; ISS sequence or structural similarity

Genes annotated directly (3):
- Spast (spastin): involved in, ISS; ISO
- Afg2b (AFG2 AAA ATPase homolog B): involved in, IBA
- Vcp (valosin containing protein): involved in, IBA

GO term: mitotic spindle disassembly
The controlled breakdown of the spindle during a mitotic cell cycle.
Identifier: GO:0051228
Synonyms: mitotic spindle breakdown; mitotic spindle catabolism; mitotic spindle degradation; spindle breakdown during mitosis; spindle degradation during mitosis; spindle disassembly during mitosis
Parent terms: is a mitotic spindle organization; is a spindle disassembly
